# H1F0

Organism: Homo sapiens
Source: Enrichr library huMAP
Set type: proteins that physically interact with the named protein or belong to its complex
Resource: http://proteincomplexes.org/

Genes (22):
BRIX1, DDX21, FTSJ3, GLYR1, GZF1, H1-4, LLPH, RBM28, RPL3, RPL32, RPL37A, RPL6, RPL7, RPS11, RPS15A, RPS16, RPS3A, RPS8, RSL1D1, ZBTB11, ZNF22, ZNF512
